MLX (MAX dimerization protein MLX)
Homo sapiens, RegNetwork

Targets (7):
- GABARAPL2 (GABA type A receptor associated protein like 2)
- MAD1L1 (mitotic arrest deficient 1 like 1)
- MLXIP (MLX interacting protein)
- MLXIPL (MLX interacting protein like)
- MNT (MAX network transcriptional repressor)
- MXD4 (MAX dimerization protein 4)
- ODC1 (ornithine decarboxylase 1)
